# Horsepox virus HSPV060 (double-strand RNA-binding protein; Provisional)

Organism: Homo sapiens
Source: Enrichr library Virus-Host PPI P-HIPSTer 2020
Set type: human proteins that interact, or are predicted to interact, with a virus or viral protein
Resource: http://phipster.org/

Genes (51):
- A1CF (APOBEC1 complementation factor)
- ADAR (adenosine deaminase RNA specific)
- ADARB2 (adenosine deaminase RNA specific B2 (inactive))
- APP (amyloid beta precursor protein)
- ARRB2 (arrestin beta 2)
- BAG3 (BAG cochaperone 3)
- BRCA1 (BRCA1 DNA repair associated)
- CDK2 (cyclin dependent kinase 2)
- CSNK2A1 (casein kinase 2 alpha 1)
- CTNNB1 (catenin beta 1)
- CUL1 (cullin 1)
- CUL3 (cullin 3)
- DHX30 (DExH-box helicase 30)
- DHX9 (DExH-box helicase 9)
- DTX3 (deltex E3 ubiquitin ligase 3)
- EGFR (epidermal growth factor receptor)
- ELAVL1 (ELAV like RNA binding protein 1)
- EP300 (EP300 lysine acetyltransferase)
- ESR1 (estrogen receptor 1)
- EZR (ezrin)
- FN1 (fibronectin 1)
- GRB2 (growth factor receptor bound protein 2)
- H2AC12 (H2A clustered histone 12)
- H2AC18 (H2A clustered histone 18)
- H2AC20 (H2A clustered histone 20)
- H2AX (H2A.X variant histone)
- H2AZ2 (H2A.Z variant histone 2)
- HSPA4 (heat shock protein family A (Hsp70) member 4)
- HSPA5 (heat shock protein family A (Hsp70) member 5)
- HSPA8 (heat shock protein family A (Hsp70) member 8)
- ILF3 (interleukin enhancer binding factor 3)
- MRPL44 (mitochondrial ribosomal protein L44)
- MSN (moesin)
- NPM1 (nucleophosmin 1)
- NUMA1 (nuclear mitotic apparatus protein 1)
- PFAS (phosphoribosylformylglycinamidine synthase)
- PRKRA (protein activator of interferon induced protein kinase EIF2AK2)
- RAD23B (RAD23 nucleotide excision repair protein B)
- RNPS1 (RNA binding protein with serine rich domain 1)
- SQSTM1 (sequestosome 1)
- SRC (SRC proto-oncogene, non-receptor tyrosine kinase)
- SRPK2 (SRSF protein kinase 2)
- STAT1 (signal transducer and activator of transcription 1)
- STAT3 (signal transducer and activator of transcription 3)
- STAU1 (staufen double-stranded RNA binding protein 1)
- STAU2 (staufen double-stranded RNA binding protein 2)
- SUMO2 (small ubiquitin like modifier 2)
- TP53 (tumor protein p53)
- TUBB (tubulin beta class I)
- UBC (ubiquitin C)
- UBD (ubiquitin like modifier D)
